MP_ABNORMAL_DENDRITIC_CELL_NUMBER
Mus musculus, MSigDB 2026.2.Mm, Mammalian Phenotype Ontology

anomaly in the number of a cells of hematopoietic origin, typically resident in particular tissues, specialized in the uptake, processing, and transport of antigens to lymph nodes for the purpose of stimulating an immune response via T cell activation

Exact source: MP:0008125

Members (124):
Lyn, Il36g, Gpa33, Duoxa2, Il2rg, Nlrp1a, Tlr8, Tmprss6, Tgfb1, Tnf, Camp, Traf3ip2, Stard7, Lmbr1l, Flt3l, Jak3, Csf1r, Cxcr2, Cx3cr1, Nub1, Hbs1l, Batf3, Stk4, Slamf9, Wdfy4,
Stat2, Zdhhc2, Setx, Tarm1, Col10a1, Ptprc, Itgam, Foxp3, Wbp1l, Itgb2, Lair1, Mmp9, Cyp19a1, Prkdc, Uaca, Tnfsf11, Il1rn, Ccl2, Pla2g2d, Map3k14, Trpm4, Inpp5d, Mavs, Tmem127, Il18,
Dph6, Abcg1, Ifih1, Nlrp10, Pclaf, Mir142hg, Plpp6, Ada, Vps13a, Mfap2, Mgl2, Prkce, Nfkb1, Zbtb46, Ighm, Ciita, Itgax, Plet1, Itgb6, F2rl1, Tcf3, Csf1, Spp1, Cd207, Bcl3,
Siglech, Trappc9, Il10, Ptpn22, 1700016L21Rik, Gramd4, Klra17, Fcer1g, Ccr7, Flt3, Tyk2, Ccr2, Ikzf1, Nfkb2, Arhgef1, Sppl2a, Ighg2c, Ticam1, Clec4d, Gmds, Il15, Fpr2, Fgl2, Ptpn6, Xcl1,
Bach2, Lgr5, Runx3, Clec4e, Irf4, Relb, Tnip1, Cd302, Pld4, Aire, Xrcc5, Bcl11a, Sik3, Traf6, Rhobtb1, Clec4a2, Ftx, Il34, Xcr1, Gpr183, Arpc1b, Mycl, Myd88, Tyrobp
